Organism: Homo sapiens
Source: Enrichr library PhenGenI Association 2021
Set type: genes mapped to variants associated with a trait
Resource: https://www.ncbi.nlm.nih.gov/gap/phegeni

Genes (9):
UGT1A1, UGT1A10, UGT1A3, UGT1A4, UGT1A5, UGT1A6, UGT1A7, UGT1A8, UGT1A9

Gene list: Cholelithiasis
